GO term: heterochromatin formation
Species: Xenopus laevis
Database: Gene Ontology annotations
Description: An epigenetic gene silencing mechanism in which chromatin is compacted into heterochromatin, resulting in a chromatin conformation refractory to transcription. This process starts with heterochromatin nucleation, its spreading, and ends with heterochromatin boundary formation.
Identifier: GO:0031507
Synonyms: chromatin silencing; chromatin-mediated silencing; establishment of heterochromatin architecture; heterochromatin assembly
Parent terms: is a cellular component assembly; is a negative regulation of gene expression, epigenetic; is a heterochromatin organization
Child terms with annotated genes: regulatory ncRNA-mediated heterochromatin formation (2); facultative heterochromatin formation (3); constitutive heterochromatin formation (8)
Aspect: biological process
Evidence codes: ISS sequence or structural similarity; NAS non-traceable author statement

Genes annotated directly (7):
- uhrf1.S (ubiquitin-like with PHD and ring finger domains 1 S homeolog): acts upstream of or within, ISS
- h4c1.L (H4 clustered histone 1 L homeolog): acts upstream of or within, NAS PMID:12079350
- suv39h1.L (suppressor of variegation 3-9 homolog 1 L homeolog): acts upstream of or within, ISS
- spty2d1.S (SPT2 chromatin protein domain containing 1 S homeolog): acts upstream of or within, ISS
- h3c14.L (H3 clustered histone 14 L homeolog): acts upstream of or within, NAS PMID:12079350
- h2axl.S (H2AX variant histone like S homeolog): acts upstream of or within, NAS PMID:12079350
- h2bc11.S (H2B clustered histone 11 S homeolog): acts upstream of or within, NAS PMID:12079350

Further genes annotated to more specific terms (10):
atrx.L, baz2a.L, bend3.L, bend3.S, ddx4.L, hat1.L, hat1.S, setdb1.L, setdb1.S, tdrd5.L
